Organism: Danio rerio
Source: FishEnrichr library GO Biological Process GeneRIF Predicted zscore
Set type: genes predicted for the term from their co-expression with genes already linked to it

Genes (91):
dag1 eng lama1 jam3b sec31a meis1b gas6 igf2bp1 tpm4a myh10 gnrh3 inppl1a gli2b lrp5 efnb2b hmcn2 hspb7 msrb3 slit3 mical2a notch1b ednraa vclb kdr col4a5
yap1 cdh5 cav1 fgfr2 cdon ppp2r3a tgfb2 tmem88a tbx20 dtnba alcama sulf1 gli1 lrrc39 nppa notch3 col4a6 heg1 frem1b gsk3ba lamb1a gata4 cdh2 tfap2a tgfb3
hspg2 actn2b kcnh6a foxo4 akt2 col18a1a popdc2 foxc1a unc45b bmp10 foxc1b ldb3a macf1a wnt5b gli2a tnnt2a fbn3 il6st fgf3 vgll4b gata5 qkia mef2ca myo18ab tie1
six3b mcamb mmp15b rnf207b hoxb1a rock2a popdc1 dusp6 nppb adgra2 ephb4a isl2a plod1a zeb1b fgfrl1a p4ha2

Gene set: cardiac muscle tissue morphogenesis (GO:0055008)
